ZNF213 (zinc finger protein 213)
Homo sapiens, ChEA3 tissue library, all tissues

Content: genes co-expressed with the factor in samples of this tissue

Co-expressed genes (300):
TIGD5, DMPK, WFIKKN1, ZNF646, RTEL1-TNFRSF6B, FZR1, JMJD8, RAB11FIP3, E4F1, ZNF446, LRRC24, ACP4, TRIM41, MCRIP2, AJM1, OR6L2P, IFFO1, CSNK1D, RECQL4, ZNF324, CIMAP1A, BEST1, RCE1, CIMAP1B, SPSB2,
P2RY11, GGCX, KAZALD1, EME2, DNASE1L2, MSLNL, ZNF276, PEX39, B3GALT4, RAB26, MLST8, ARHGDIA, NTN3, AC004980.7, PTOV1, TMEM184A, RP11-69H7.2, LENEP, MAP3K12, GSTT1, SLC33A2, METRN, LRFN4, CTB-60B18.10, FOXD4L4,
BRICD5, ST3GAL2, RNF225, TAS1R3, ZNF79, HEXIM1, MCCD1, CBFA2T2, FSCN2, AC018755.16, HSD17B1P1, RP4-816N1.8, CAMTA2, COX20, DNAH17, GLI4, FIZ1, MC1R, C20orf144, RNF224, CTD-2521M24.13, HAGHL, ANTKMT, PCSK4, CLK3,
GGA3, SPATC1, SLFNL1, RNF151, CACTIN, DNAJB8, SHARPIN, GPR179, TMC5, ZSWIM4, MZF1, RXFP4, FNDC8, GTF2IP20, SPATA2L, ARFGAP2, ARRDC1, TSPAN16, RAB40C, ZNF580, SPACA4, CTU2, SLC25A22, RTP5, PAQR4,
ZNF628, DNAAF8, KCTD13, ZBTB45, RABL6, TSSK2, ZNF513, FBRS, CARD14, GPR137, LZTR1, FAAP100, SLC68A1, TEX44, SLC27A1, CFAP410, LELP1, ACTL7B, BOD1L2, ZNF687, PLEKHH3, ZNF865, HDAC10, CCDC188, SPEM2,
C10orf62, CIMAP1D, UBL4B, CDK10, TMEM191C, C8orf82, RP11-457D20.2, WDR24, RP11-613H2.1, SPIRE2, ODF1, PLPPR2, ACSBG2, SPATA3, PRR30, RARA, AC130709.1, DVL2, SMCP, AP004290.1, TEX2, CCDC57, SPPL2C, DUS1L, TSSK6,
GOLGA6L7, UBQLN3, HDAC11, PRM2, CCDC24, FREY1, TBATA, C20orf173, TCP11, TMEM120B, TNP1, CIAO3, MMP24OS, ACKR5, H1-7, MAP1S, SPHK2, SRRM5, LMNTD2, ZNF629, MGRN1, PRNT, TMCO5B, CAPZA3, ZNHIT2,
RNF40, C3orf22, RP11-404K5.2, PRM1, FAM131A, TMEM191A, TBC1D10B, PHF7, CHIA, RP11-727F15.14, ZFTRAF1, THEM6, SLC25A10, RP11-566K19.5, RP11-578F21.4, FAM187B, ZNF672, ZC3H10, GALNS, UBXN6, STPG3, PGK2, CBX8, DYRK1B, KIF2B,
SAMD11, CPTP, MED25, RP11-100G15.12, TTLL3, FOXO6, CBY2, DOHH, GARIN5B, CCDC9, SPATA31E1, RP11-848G14.5, ST6GALNAC2, CCDC185, CCDC136, LRWD1, ZDHHC19, EPN1, CDT1, DBIL5P, NSUN4, TPPP2, CTC-281F24.5, GGN, GARIN6,
PHOSPHO1, GARIN3, MFSD12, RP11-974F13.5, UFSP1, MIEF2, PIGQ, SPATA31F1, PGP, TPD52L3, HCFC1R1, MROH2A, GARIN1B, STK11, PRM3, ZSWIM9, SLC6A10P, GPAA1, PRR25, SOFU1, TBC1D28, TAF10, GOLGA6L22, SETD1A, ACTL7A,
BPIFA3, NPRL3, TRAPPC14, TEDC2, IQCC, SMPD3, RP11-1379J22.7, GLIS2, TTLL8, ACTL11P, SPMAP2, RNF167, MSH4, MPI, KRT8P29, INTS11, PRSS53, SPATA31C1, PANO1, MS4A14, SLX1A, BTBD2, TNRC18, NPIPB4, YPEL3,
HOMER2P1, TXNDC2, CNN2P9, SPATA31C2, OR2H1, FSCB, RP11-384K6.6, CFAP144P1, CCDC54, SF3A2, ADAM6, TSKS, ACTRT2, VPS9D1, C20orf141, TMCO2, MAPK8IP3, ULK1, ZFPM1, AMDHD2, RP11-244K5.6, METTL25B, ISG20L2, MED16, NUMBL
